PSD2 (Homo sapiens): relations recorded in curated interaction databases

PSD2 interacts with ATP5PB (BioGRID) [PMID 33961781]; DCAF16 (BioGRID) [PMID 33961781]; EP300 (BioGRID) [PMID 33742100]; FARP1 (BioGRID) [PMID 33961781]; FARP2 (BioGRID) [PMID 33961781]; HNRNPC (IntAct/BioGRID) [PMID 30021884]; KIF14 (BioGRID) [PMID 31586073]; NMT2 (BioGRID) [PMID 33961781]; PMS1 (BioGRID) [PMID 17148452]; PMS2 (BioGRID) [PMID 17148452]; SETD2 (BioGRID) [PMID 33961781]; UHRF1 (BioGRID) [PMID 33961781]; ZBTB49 (BioGRID) [PMID 33961781].